segment
Drosophila melanogaster, Alliance of Genome Resources curated wild-type expression

One of the repeated divisions of the whole organism.

Identifier: FBbt:00000003
Parent terms: is a anterior-posterior subdivision of organism
Child terms with annotated genes: head segment (979); thoracic segment (1100); abdominal segment (540); embryonic segment (255); larval segment (1182); adult segment (1213)
Further genes annotated only to more specific terms: 2255

Genes expressed here (7):
- 18w (18 wheeler): (embryonic stage 15, in situ reporter) PMID:28305845; (late extended germ band stage, in situ reporter) PMID:28305845; 8 more
- btl (breathless): (embryonic stage 16, in situ reporter) PMID:28305845; (embryonic stage 14, in situ reporter) PMID:28305845; 9 more
- ci (cubitus interruptus): (embryonic stage 7, RNA in situ) PMID:9858713
- cos (costa): (embryonic stage, immunohistochemistry) PMID:9244298
- dsx (doublesex): (third instar larval stage, in situ reporter) PMID:20305646
- ena (enabled): (embryonic stage, immunohistochemistry) PMID:11756472
- mirr (mirror): (embryonic stage 10, in situ reporter) PMID:28305845; (embryonic stage 11, in situ reporter) PMID:28305845; 8 more
